Relations of Homo sapiens MARK1 in MSigDB transcription factor motif sets, through Pathway Commons

MARK1 has its expression controlled by BACH1; CUX1; ETS1; ETS2; ETV4; ETV7; FOXO4; GABPA; GABPB2; JUN; MEF2A; SOX5; TAL1; TCF3; TCF4.